negative regulation of inositol biosynthetic process (GO:1900089)
Mus musculus, miEAA, GO Annotations indirect mature

microRNAs (1):
mmu-miR-9-5p
